Organism: Macaca mulatta
Source: Gene Ontology annotations
Aspect: biological process
Evidence codes: IBA biological aspect of ancestor; IEA electronic annotation

Genes annotated directly (7):
- CRNKL1 (crooked neck pre-mRNA splicing factor 1): involved in, IBA; IEA
- SCAF11 (SR-related CTD associated factor 11): involved in, IBA; IEA
- SRPK1 (SRSF protein kinase 1): involved in, IBA
- SRPK2 (SRSF protein kinase 2): involved in, IEA; IBA
- SRPK3 (SRSF protein kinase 3): involved in, IBA
- U2AF2 (U2 small nuclear RNA auxiliary factor 2): involved in, IBA
- USP39 (ubiquitin specific peptidase 39): involved in, IBA; IEA

Genes annotated directly: involved in, IEA (10):
ZRSR2, GEMIN6, PRPF19, NCBP1, RSRP1, DDX39B, GCFC2, GEMIN2, RBM5, SF3B1

Further genes annotated to more specific terms (32):
- SF3A3 (splicing factor 3a subunit 3)
- PUF60 (poly(U) binding splicing factor 60)
- CELF1 (CUGBP Elav-like family member 1)
- KHDC4 (KH domain containing 4, pre-mRNA splicing factor)
- SF3A1 (splicing factor 3a subunit 1)
- ISY1 (ISY1 spliceosome associated protein)
- NOL3 (nucleolar protein 3)
- PSIP1 (PC4 and SFRS1 interacting protein 1)
- LOC711104
- PRPF39 (pre-mRNA processing factor 39)
- SNRPC (small nuclear ribonucleoprotein polypeptide C)
- LUC7L2 (LUC7 like 2, pre-mRNA splicing factor)
- SRSF6 (serine and arginine rich splicing factor 6)
- SRSF9 (serine and arginine rich splicing factor 9)
- SLU7 (SLU7 homolog, splicing factor)
- YTHDC1 (YTH N6-methyladenosine RNA binding protein C1)
- CELF5 (CUGBP Elav-like family member 5)
- SFSWAP (splicing factor SWAP)
- SRSF10 (serine and arginine rich splicing factor 10)
- A0A1D5Q1A7
- LUC7L (LUC7 like)
- LUC7L3 (LUC7 like 3 pre-mRNA splicing factor)
- SF3A2 (splicing factor 3a subunit 2)
- CELF3 (CUGBP Elav-like family member 3)
- DDX42 (DEAD-box helicase 42)
- HTATSF1 (HIV-1 Tat specific factor 1)
- SRSF1 (serine and arginine rich splicing factor 1)
- CELF6 (CUGBP Elav-like family member 6)
- SRSF12 (serine and arginine rich splicing factor 12)
- CELF2 (CUGBP Elav-like family member 2)
- CELF4 (CUGBP Elav-like family member 4)
- SETX (senataxin)

GO term: spliceosomal complex assembly
The aggregation, arrangement and bonding together of a spliceosomal complex, a ribonucleoprotein apparatus that catalyzes nuclear mRNA splicing via transesterification reactions.
Identifier: GO:0000245
Parent terms: is a protein-RNA complex assembly; part of mRNA splicing, via spliceosome
Child terms with annotated genes: mRNA splice site recognition (27); U2-type prespliceosome assembly (5)
